# nuclear mRNA surveillance of meiosis-specific transcripts

Organism: Nakaseomyces glabratus CBS 138
Source: Gene Ontology annotations
Aspect: biological process
Evidence codes: IEA electronic annotation

The chemical reactions and pathways resulting in the selective degradation of meiosis-specific transcripts during vegetative growth, by a mechanism that requires determinant of selective removal (DSR) sequences in the targeted mRNAs and involves a YTH family protein.

Genes annotated directly: acts upstream of or within, IEA (5):
CAGL0H04411g, CAGL0D06182g, CAGL0L02277g, CAGL0J02200g, CAGL0E02585g

Identifier: GO:0033621
Synonyms: degradation of meiosis-specific transcripts; mRNA breakdown, meiosis-specific transcripts; mRNA catabolism, meiosis-specific transcripts; mRNA degradation, meiosis-specific transcripts; nuclear mRNA catabolic process, meiosis-specific transcripts; nuclear-transcribed mRNA catabolic process, meiosis-specific transcripts
Parent terms: is a nuclear mRNA surveillance
